microRNA set: dGMP metabolic process (GO:0046054)
Species: Homo sapiens
Database: miEAA, GO Annotations indirect mature

microRNAs (59):
hsa-miR-1200, hsa-miR-125a-3p, hsa-miR-1271-3p, hsa-miR-1914-5p, hsa-miR-193b-3p, hsa-miR-1976, hsa-miR-21-5p, hsa-miR-214-5p, hsa-miR-23a-5p, hsa-miR-23b-5p, hsa-miR-3116, hsa-miR-3148, hsa-miR-3176, hsa-miR-34a-5p, hsa-miR-3663-5p, hsa-miR-375-3p, hsa-miR-3922-3p, hsa-miR-3934-5p, hsa-miR-4279, hsa-miR-4324, hsa-miR-4421, hsa-miR-4438, hsa-miR-4454, hsa-miR-4477b, hsa-miR-4485-5p,
hsa-miR-4537, hsa-miR-4722-3p, hsa-miR-498-5p, hsa-miR-5089-5p, hsa-miR-544b, hsa-miR-550a-3-5p, hsa-miR-550a-5p, hsa-miR-550b-2-5p, hsa-miR-5571-5p, hsa-miR-5699-3p, hsa-miR-6131, hsa-miR-619-5p, hsa-miR-6504-3p, hsa-miR-6506-5p, hsa-miR-651-3p, hsa-miR-6514-3p, hsa-miR-660-3p, hsa-miR-661, hsa-miR-6727-3p, hsa-miR-6729-3p, hsa-miR-6746-3p, hsa-miR-6747-3p, hsa-miR-6752-3p, hsa-miR-6791-3p, hsa-miR-6811-3p,
hsa-miR-6829-3p, hsa-miR-6843-3p, hsa-miR-6848-3p, hsa-miR-6869-5p, hsa-miR-6889-3p, hsa-miR-6894-3p, hsa-miR-7151-3p, hsa-miR-764, hsa-miR-7856-5p
